MP:0000740 impaired smooth muscle contractility
Mus musculus, Enrichr library MGI Mammalian Phenotype 2017

Set type: genes associated with a phenotype

Genes (10):
Nrtn, Myh11, Irag1, Chrm4, Slc8a1, Entpd1, Nr1h2, Prkg1, Chrm3, Dlg1
